# pregeniculate nucleus

Organism: Mus musculus (genes given as human orthologs)
Source: Harmonizome dataset Allen Brain Atlas Adult Mouse Brain Tissue Gene Expression Profiles
Set type: tissue
Association: gene-tissue associations by differential expression of gene across tissues
Measurement: gene expression by in situ hybridization

High expression (431):
CCDC175, SAP30BP, SLC10A3, SCIN, PSTPIP2, OR1J1, OMD, CTRC, TM7SF3, WRN, PHETA2, OR7C2, TPGS2, PNLIPRP2, TPRG1, CETN1, PPARD, GZMA, HR, LRRD1, SOCS6, ZFAT, WDR62, BMPER, GLP2R,
ACKR3, ABHD16B, KRT12, PGM5, NUP35, CEND1, SURF6, ALG8, KHDC4, BRF2, IQCH, NIPA1, C3orf18, MCAT, NEK1, WDR5, MAGEB18, SPZ1, TEX12, VCL, VEGFC, SLC45A1, IAH1, EXTL3, RBP2,
TNNT1, FIGN, CAMK1D, FKBP10, EFCC1, TMPRSS3, TAGAP, SRA1, F2R, TRIM33, TAS2R4, EVA1B, IGFALS, SLC23A1, BRI3BP, PEAK1, DDX25, CFAP70, ARHGEF26, GJC1, GABBR2, ERCC3, PIN4, IL17RE, MEGF11,
IRF6, MANEA, ARL1, TAF7L, SERPINB2, ALAS1, CECR2, OSR2, TMEM116, LRRC38, REPS2, ZNF623, ZFC3H1, CKAP4, DLAT, ATXN2, ATL3, CASP16P, NDUFB7, SULT1C2, LTV1, AP1S3, CLPX, DNAH10, CD14,
POLR2G, GPX1, TESMIN, PPP1R3G, ADORA1, MAGEB5, CDC14B, IRF2, GALNT6, VANGL1, CYP11A1, MAPK8IP2, EML3, RABGAP1L, ZBTB38, TBC1D1, PALLD, GRSF1, TP73, UHRF2, MTUS2, DUS2, TEX30, RRS1, THEMIS,
EIF4G1, NCEH1, VPS37B, CPLX1, MYRIP, NME4, LANCL3, MRPL1, LRRC59, RRP9, FCAMR, ZNF616, RNF168, LNX1, PLCH1, TIPE3, COQ8A, GDAP1L1, MSRB1, CHCHD5, NHLRC2, AK4, SLC16A8, TTLL7, FOXI2,
EZR, NKPD1, KNDC1, TBL3, SMAD6, AP3D1, STARD9, SEMA6A, TRIM65, ANTXRL, TSNAXIP1, CXorf65, PIR, SPATA4, GALE, POMGNT2, RERG, BORCS5, MYCL, KLK8, PTCHD3, PKP2, IL7, TELO2, TCN2,
MYH11, COX7A2, RASGRP4, KCNS3, LATS2, SECISBP2L, ST7, GBE1, DNM2, TRMT10C, NUP37, ANKMY1, SACK1G, ZSWIM1, OR2T1, CASZ1, KRT27, RAB37, BCCIP, RAB11B, ARPC5, MSANTD4, HMCES, ALDH6A1, ATP5F1D,
FAM163A, NAGLU, SNX2, OGFRL1, CSRP1, TTC36, SLC30A8, DTX3L, PALM2AKAP2, RAP1B, BLNK, PNPLA1, FRAT2, CHST6, PPP2R3A, CRYBB3, FHDC1, LHFPL6, ACSL4, GOLGA2, ABHD12B, TMEM139, HERPUD1, CPA3, DESI1,
WRAP73, FLOT1, CCNE1, CACNB2, ITIH4, HSD17B12, LARGE2, ZNF76, LEMD2, PROS1, TENT5D, BCL7C, DPH1, PIGM, PRCC, MRPS24, IL7R, LEF1, SLC25A51, CRLS1, KANSL3, RMC1, IFNG, FKRP, GMPPB,
ATP5F1C, VAV1, PFKM, NLRP12, TAFA4, ERO1B, TAB2, GGT7, UNC5C, BOK, SAMD5, LSS, ALDH3A2, MCOLN2, GLRX2, DNAJA2, LRRTM1, MRI1, TMEM131, BAZ1B, CILK1, PRSS35, MAPK8IP1, BOD1L1, ATF1,
SPTLC2, TSPAN2, INPP4B, PSPN, NPAS4, TBC1D14, HENMT1, INPP1, SPOCK1, MINDY3, KBTBD2, SCLY, ARHGAP23, ATP8B2, THPO, NUDT19, POLR3GL, S100G, SH3BP5, NUDT7, RAMP3, NIBAN1, ADAMTS19, KRIT1, NXT2,
CDC14A, AQP3, P2RX1, ADAMTS15, CATSPERZ, PDHX, BIRC7, PDHA1, APOL6, CLIC4, CEL, MCTS1, FIMP1, STAMBP, NPY2R, ULBP1, AS3MT, SETD3, NT5M, PTPN3, LEFTY2, MGAT4A, MRPS9, CALR, UQCRC2,
CUL1, PPP4R4, FPR2, AFAP1, SLC25A23, COG4, TUSC1, GNA12, CSTPP1, TEDC2, AGK, SYNJ2, SHE, MRPS17, SPIRE1, CCDC122, RAB3IP, TERT, NMRK2, ABO, TTC8, PPFIBP1, SCFD2, WDR54, ZNF706,
PTPN4, UQCRC1, CZIB, CCDC85B, CYB5R4, SPSB3, GABRD, MYO1D, GALNT15, SMAD7, GLMN, FAR2, CCDC134, MEIOB, FH, PRXL2C, HSD17B4, SETD7, SLC9A1, CCL3L3, RGS9BP, MBNL3, KCNJ13, NFKBIZ, SIPA1L3,
RAPGEF3, RTP2, YEATS2, FEZ2, TBC1D7, VEGFA, RHOU, NARS2, FUCA1, SFMBT2, MRPS34, SH3D19, CCDC157, SLC12A2, NSMCE3, GRIK4, TDRD5, VCF1, INA, TRIM42, USH2A, FBXO11, WDR75, SLITRK4, ASCC2,
METTL16, NR2F1, FRYL, GOT1, ACAT1, DYNC1H1, PDHB, FOXN2, ADARB1, WDR44, WDR36, P2RX7, ZBTB45, ADARB2, ZP3, LSMEM1, TMEM248, CDK1, KPNA3, THNSL1, MMRN1, TIMM29, ATM, GPC1, XPA,
PRKCD, SAP18, GBP4, SPAM1, EEF2, ARHGAP42

Low expression (477):
SUSD3, TMCO5A, DPPA4, SPAG11B, PTCRA, DIPK2A, CHAF1B, MIA2, FASTKD5, LSM12, ZFP82, CCNE2, DDIT4L, MYH7, ESYT3, ERAS, CASP14, MYO15A, CLDN4, OTX1, CD300LD, GRM2, ASB15, RAB29, FTCD,
CPSF4L, CCDC180, PPP1R3B, LGSN, NUDCD2, ADAM33, SLC7A6OS, ZNF879, TMEM132D, EPO, TMPRSS11F, C1orf52, AVPR1A, TATDN3, DKK4, PATL1, SPIDR, LAIR1, ABCC9, HCK, A3GALT2, AQP2, SH2D1B, BPI, FAM124B,
HOXA3, KDF1, CIMAP1C, MAPK12, GSTA3, DMBX1, RPAP1, SULT1C3, HNMT, SLPI, DNAJB13, SHROOM1, PLA2G4A, RFC3, PJVK, PCDHB5, SPATA31F1, UBE2L6, SYK, PLAC8, KDELR2, ACTBL2, AFM, NDUFB4, GPX5,
CDKN1A, CASP3, ANGPTL3, TCF21, XIRP1, HM13, SLC5A2, PAK4, SATB1, PRKAG3, GDPD3, DACT2, TNNI3, SMPDL3A, LCMT2, DOC2A, METTL14, TNFSF18, MRPL19, SLC9A9, IFT172, ZNF566, ISG20, ERICH1, SLC25A24,
GP1BB, CNTN5, EBF2, PIK3AP1, CFTR, DMTF1, POU3F4, CXCR2, KRT75, DACH1, HCAR2, PUDP, CPNE3, APOC2, NOG, MAT1A, FIGLA, MSS51, SPSB2, RPA2, PATZ1, RIPOR3, IL1B, HOXB6, FNDC11,
HESX1, MIA, RPL3L, UBASH3A, BSDC1, EXD1, ZNF3, SLC30A1, KLK3, WDFY4, SLC9B1, NMB, CDC50B, DNAAF5, ADCYAP1, PPL, ZNF407, TSEN15, F2RL2, LRAT, OR10S1, CST7, HOXC11, PDGFD, MEFV,
YARS2, PADI4, TGM6, ZBTB24, COL2A1, TRIB1, SLC19A2, GPR85, RGMA, JCAD, FTMT, CLN3, STK11IP, MYO10, PCSK9, LSP1, CD79B, DNAAF11, AKR1B1, DLL4, RUBCNL, FAM76A, SLC5A1, VGLL1, KCNMB1,
IGSF1, BCL6, DRC3, FBXL7, ZNF558, KDM2B, SLC16A5, SFRP4, CD180, SNX4, WDR46, GPR149, SPACA3, GARNL3, MYO1A, SLC35F2, TMEM117, CCDC187, ZNF182, PDYN, PROKR2, VILL, ISG15, CHIA, PHC2,
DOK2, PMEPA1, FAM169A, USP50, ZC3HC1, GNG4, DTX1, CD80, UBALD1, MAN2B1, EMP3, GTSE1, KLKB1, RBM4B, HSPA13, TAS2R46, CLEC1A, ELF3, BORCS7, AIMP1, INSL6, GOLGA5, MARCHF4, TMEM252, SLC6A14,
TLR7, FAM78B, TTC29, ZNF688, ITGA2B, EMG1, SH2D1A, MOB1A, RPS2, STYXL1, LRIF1, BPIFA2, FBLN2, SH2B2, ZMIZ1, NUDT16, SRP14, FAM216B, ZNF2, TICRR, CLEC4A, EML5, GGCX, COL4A4, HOXA4,
SOX5, TSPAN32, KLHL14, PCDHA6, C2orf42, SPEM2, APLF, CIMIP2B, UBQLN2, MCM3AP, TCF15, KYAT1, OR51T1, SLC22A1, RNF138, SPATA13, RGS10, INSRR, OR1I1, SMG7, DEPP1, USP21, WT1, MMP20, PPID,
THRSP, CD274, SYN3, PNLIP, GATC, BEAN1, GUCY2D, CHPT1, GCNT2, PRKCA, RRAS, OPN1LW, STK40, FXYD4, S1PR3, ERVFRD-1, SPECC1L, TMPRSS11A, GRB7, ZFAND2A, HERC4, TACR2, SUSD2, SEMA4C, SLC5A12,
ITGA10, FXYD5, SLC60A2, PARD6A, SPX, HIPK3, HCRTR2, BRD3, ZNF595, STAMBPL1, CPA4, RFC4, SLC2A4, IGBP1, TBC1D23, PROP1, CATSPER3, CLDN12, TRIM56, MYL12B, LETM2, A4GALT, CROCC, PBDC1, DECR1,
CCR7, CYP7A1, MOGAT1, PPM1G, SPATA9, HUNK, SULT6B1, PDE1C, SAXO1, F10, KLHL1, VANGL2, PDGFC, TMEM50A, CDK2AP1, HOXC6, IMPDH1, EPYC, LEO1, FGF23, LSM10, MAP2K1, KLK14, ZMPSTE24, LMAN1L,
NME5, AMHR2, PCDHB14, MEIG1, PTPRH, GARIN2, PSMF1, TEX35, TDRD6, IGSF6, STXBP5L, SLA, EID2B, DNAAF6, RAD17, TIMP1, TNFSF13, FIG4, HHAT, TYMS, ANKFN1, NSUN3, MACROD1, PTF1A, FHIT,
LIMD1, ZMAT2, SMIM8, TXNDC17, CYP27B1, IHH, COL18A1, SLC26A8, RHBDL3, PYGL, AFF4, AHCTF1, BRCA1, KDM8, CYB5D1, GHRH, POLQ, MIEF2, CCL11, TSPEAR, RABIF, GTF2A2, OSTN, C8orf33, PLSCR1,
CBLC, MRPS6, SOCS3, DNHD1, SOWAHB, AGBL2, CERS5, CYP1A1, MMP3, INHBE, MINPP1, EVX1, GK2, CYP20A1, CRH, ZNF23, EVA1A, LIN28B, LDB2, BLOC1S6, KIF2C, ATP2C2, NFKB2, KRT14, GLCE,
BMP10, CAMP, COXFA4L3, SYT4, BCR, PXYLP1, IGF1, GRB2, CABP4, GP9, DUOXA2, GPR55, VIL1, CAPSL, PCDH17, PKD1L3, LOC100505478, ASB4, ALDOB, EMILIN2, IRF8, TMED1, JPT1, HELT, ANKRD1,
PCDHGA2, HMBS, HMGCLL1, S100A6, ANKRD60, NEU2, SCAMP3, ADCY7, DCX, SLC10A7, NKAIN3, PYY, CLIC1, SLC45A2, PNP, NTRK2, SF3A3, CXorf66, FOSL2, G3BP1, LRRC14B, SHKBP1, PTPRC, BEX3, MMP7,
KCNJ8, PLEKHN1
